regulation of oxidative stress-induced neuron intrinsic apoptotic signaling pathway
Homo sapiens, Harmonizome dataset GO Biological Process Annotations

Any process that modulates the frequency, rate or extent of oxidative stress-induced neuron intrinsic apoptotic signaling pathway. (Gene Ontology, GO_1903376)

Link: http://amigo.geneontology.org/amigo/term/GO:1903376
Set type: biological process
Association: gene-biological process associations from curated gene annotations
Measurement: association by literature curation

Genes (7):
PRKN, PINK1, FBXW7, NONO, MCL1, PARK7, HIF1A
